GO term: formylglycine-generating oxidase activity
Species: Mus musculus
Database: Gene Ontology annotations
Description: Catalysis of the reaction: A [sulfatase]-L-cysteine + O2 + 2 a thiol = a [sulfatase]-3-oxo-L-alanine + hydrogen sulfide + a disulfide + H2O.
Identifier: GO:0120147
Parent terms: is a oxidoreductase activity, acting on a sulfur group of donors, oxygen as acceptor
Aspect: molecular function
Evidence codes: IBA biological aspect of ancestor; IDA direct assay; IEA electronic annotation; ISO sequence orthology; ISS sequence or structural similarity

Genes annotated directly (1):
- Sumf1 (sulfatase modifying factor 1): enables, IDA (part of post-translational protein modification; directly positively regulates sulfuric ester hydrolase activity) PMID:12757706; IEA; ISS; IBA; 1 more
